Organism: Homo sapiens
Source: Enrichr library PheWeb 2019
Set type: genes mapped to variants associated with a trait
Resource: http://pheweb.sph.umich.edu/

Genes (13):
- ARRDC3 (arrestin domain containing 3)
- CSRNP2 (cysteine and serine rich nuclear protein 2)
- TGM6 (transglutaminase 6)
- RALYL (RALY RNA binding protein like)
- NR2F1 (nuclear receptor subfamily 2 group F member 1)
- SHC3 (SHC adaptor protein 3)
- ADGRA3 (adhesion G protein-coupled receptor A3)
- NOS1 (nitric oxide synthase 1)
- S1PR3 (sphingosine-1-phosphate receptor 3)
- ZSCAN23 (zinc finger and SCAN domain containing 23)
- LOXL4 (lysyl oxidase like 4)
- TUT7 (terminal uridylyl transferase 7)
- ZNF343 (zinc finger protein 343)

Gene set: Secondary/extrinsic cardiomyopathies
